# vascular endothelial growth factor receptor binding (GO:0005172)

Organism: Rattus norvegicus
Source: miEAA, GO Annotations indirect mature

microRNAs (4):
rno-miR-150-5p rno-miR-203a-3p rno-miR-29a-3p rno-miR-29b-3p
